Neutrophil Kidney Mouse
Mus musculus, Enrichr library CellMarker 2024

Set type: marker genes of a cell type
Resource: http://bio-bigdata.hrbmu.edu.cn/CellMarker/

Genes (98):
- Adam8 (a disintegrin and metallopeptidase domain 8)
- Adipor1 (adiponectin receptor 1)
- Alox5ap (arachidonate 5-lipoxygenase activating protein)
- Anxa1 (annexin A1)
- Arg2 (arginase type II)
- Asprv1 (aspartic peptidase, retroviral-like 1)
- Btg2 (BTG anti-proliferation factor 2)
- C5ar1 (complement component 5a receptor 1)
- Card19 (caspase recruitment domain family, member 19)
- Ccl3 (C-C motif chemokine ligand 3)
- Ccr1 (C-C motif chemokine receptor 1)
- Ccrl2 (C-C motif chemokine receptor-like 2)
- Cd177 (CD177 antigen)
- Cd300ld (CD300 molecule like family member d)
- Cd300lf (CD300 molecule like family member F)
- Cdk2ap2 (cyclin dependent kinase 2 associated protein 2)
- Cfp (complement factor properdin)
- Clec4d (C-type lectin domain family 4, member d)
- Clec4e (C-type lectin domain family 4, member e)
- Csf3r (colony stimulating factor 3 receptor)
- Csrp3 (cysteine and glycine-rich protein 3)
- Cxcl2 (C-X-C motif chemokine ligand 2)
- Cxcr2 (C-X-C motif chemokine receptor 2)
- Dgat1 (diacylglycerol O-acyltransferase 1)
- Dhrs7 (dehydrogenase/reductase 7)
- Dusp1 (dual specificity phosphatase 1)
- Eif4ebp1 (eukaryotic translation initiation factor 4E binding protein 1)
- Elp1 (elongator complex protein 1)
- Fos (Fos proto-oncogene, AP-1 transcription factor subunit)
- Fxyd5 (FXYD domain-containing ion transport regulator 5)
- G0s2 (G0/G1 switch gene 2)
- Gdpd3 (glycerophosphodiester phosphodiesterase domain containing 3)
- Glipr2 (GLI pathogenesis-related 2)
- Glrx (glutaredoxin)
- Gmfg (glia maturation factor, gamma)
- Grina (glutamate receptor, ionotropic, N-methyl D-aspartate-associated protein 1 (glutamate binding))
- Gsr (glutathione reductase)
- Hacd4 (3-hydroxyacyl-CoA dehydratase 4)
- Hdc (histidine decarboxylase)
- Hp (haptoglobin)
- Ier2 (immediate early response 2)
- Ifitm1 (interferon induced transmembrane protein 1)
- Il17ra (interleukin 17 receptor A)
- Il1b (interleukin 1 beta)
- Il1r2 (interleukin 1 receptor, type II)
- Il36a (interleukin 36A)
- Jaml (junction adhesion molecule like)
- Junb (jun B proto-oncogene, AP-1 transcription factor subunit)
- Lcn2 (lipocalin 2)
- Litaf (LPS-induced TN factor)
- Lrg1 (leucine-rich alpha-2-glycoprotein 1)
- Map1lc3b (microtubule-associated protein 1 light chain 3 beta)
- Mcemp1 (mast cell expressed membrane protein 1)
- Mcl1 (myeloid cell leukemia sequence 1)
- Mmp8 (matrix metallopeptidase 8)
- Mmp9 (matrix metallopeptidase 9)
- Mrpl33 (mitochondrial ribosomal protein L33)
- Msrb1 (methionine sulfoxide reductase B1)
- Mxd1 (MAX dimerization protein 1)
- Ncf1 (neutrophil cytosolic factor 1)
- Oas3 (2'-5' oligoadenylate synthetase 3)
- Osm (oncostatin M)
- Pgap1 (post-GPI attachment to proteins 1)
- Pgd (phosphogluconate dehydrogenase)
- Pglyrp1 (peptidoglycan recognition protein 1)
- Pilra (paired immunoglobin-like type 2 receptor alpha)
- Plp2 (proteolipid protein 2)
- Pnkp (polynucleotide kinase 3'- phosphatase)
- Prr13 (proline rich 13)
- Ptgs2 (prostaglandin-endoperoxide synthase 2)
- Ptp4a1 (protein tyrosine phosphatase 4a1)
- Pygl (liver glycogen phosphorylase)
- R3hdm4 (R3H domain containing 4)
- Rab5if (RAB5 interacting factor)
- Rara (retinoic acid receptor, alpha)
- Rassf5 (Ras association (RalGDS/AF-6) domain family member 5)
- Rdh12 (retinol dehydrogenase 12)
- Rgs2 (regulator of G-protein signaling 2)
- Riok3 (RIO kinase 3)
- Zfp36 (zinc finger protein 36)
- Rnf144a (ring finger protein 144A)
- S100a11 (S100 calcium binding protein A11)
- S100a6 (S100 calcium binding protein A6 (calcyclin))
- S100a8 (S100 calcium binding protein A8 (calgranulin A))
- S100a9 (S100 calcium binding protein A9 (calgranulin B))
- Slc16a3 (solute carrier family 16 (monocarboxylic acid transporters), member 3)
- Slc25a16 (solute carrier family 25 (mitochondrial carrier, Graves disease autoantigen), member 16)
- Slc7a11 (solute carrier family 7 (cationic amino acid transporter, y+ system), member 11)
- Socs3 (suppressor of cytokine signaling 3)
- Sorl1 (sortilin-related receptor, LDLR class A repeats-containing)
- Srgn (serglycin)
- Stk17b (serine/threonine kinase 17b (apoptosis-inducing))
- Taldo1 (transaldolase 1)
- Tpd52 (tumor protein D52)
- Trem1 (triggering receptor expressed on myeloid cells 1)
- Tyrobp (TYRO protein tyrosine kinase binding protein)
- Ube2b (ubiquitin-conjugating enzyme E2B)
- Zyx (zyxin)
